Organism: Homo sapiens
Source: miEAA, miRPathDB GO Biological process mature

microRNAs (16):
hsa-miR-133b, hsa-miR-2277-5p, hsa-miR-27a-3p, hsa-miR-128-1-5p, hsa-miR-181a-5p, hsa-miR-34a-3p, hsa-miR-6889-5p, hsa-miR-34a-5p, hsa-miR-155-5p, hsa-miR-9-5p, hsa-miR-128-2-5p, hsa-miR-92a-3p, hsa-miR-206, hsa-miR-21-5p, hsa-miR-22-3p, hsa-miR-203a-3p

microRNA set: regulation of intracellular steroid hormone receptor signaling pathway
